# L-isoleucine catabolic process

Organism: Aspergillus nidulans FGSC A4
Source: Gene Ontology annotations
Aspect: biological process
Evidence codes: IBA biological aspect of ancestor; IMP mutant phenotype

The chemical reactions and pathways resulting in the breakdown of L-isoleucine.

Genes annotated directly (4):
- ANIA_04323 (branched-chain amino acid aminotransferase, cytosolic): involved in, IBA
- ANIA_05957 (branched-chain amino acid aminotransferase, cytosolic): involved in, IBA
- ANIA_07878 (uncharacterized protein): involved in, IBA
- echA (enoyl-CoA hydratase echA): acts upstream of or within, IMP PMID:15554960

Identifier: GO:0006550
Synonyms: isoleucine breakdown; isoleucine catabolism; isoleucine degradation
Parent terms: is a branched-chain amino acid catabolic process; is a proteinogenic amino acid catabolic process
